Organism: Homo sapiens
Source: Human Reference Atlas ASCT+B tables
Organ: large intestine

Gene markers (1):
- keratin 7

Protein markers (1):
- keratin 7

Cell type: columnar, large intestine
Located in: anal gland
